Organism: Homo sapiens
Source: ChEA3 tissue library, endocrine glands
Content: genes co-expressed with the factor in samples of this tissue

Co-expressed genes (300):
TNNI1, TRIM63, ACTN2, XIRP2, UNC45B, CFAP61, NRAP, TRDN, AMPD1, CAVIN4, TNNI2, SEL1L2, KCNE2, SLN, SMTNL1, MYL2, SPMIP6, TNNT3, MYOZ1, FLNC, WEE2, BAG3, DHRS7C, FHL1, TNNT1,
YBX3, RP3-369A17.6, CCDC192, CHRND, MMP27, VIT, CTD-2026G22.1, SH2D4B, DBX2, ALDH3A1, HS3ST6, RP5-874C20.8, RP11-296A16.1, XPNPEP2, CYP3A7-CYP3A51P, TSKS, RASL10A, CTC-260E6.2, LARP4P, THPO, SBK3, WDR38, EGF, ARPP21, C1orf87,
RP11-169K16.8, PMF1-BGLAP, PROC, SPATA9, SLC5A11, ZFP91-CNTF, ENO3, ATP2A1, OPN4, ASGR2, FAM3D, CATSPER3, CES1P1, CASQ1, CTD-2027I19.2, MYOT, JAKMIP1, CANX, LARP7, ASIP, RBAK-RBAKDN, AURKC, IL18RAP, STYXL2, ART5,
NT5C3AP1, CUTC, CRHR2, TMEM151A, THRAP3P1, AC002310.11, ARPC4-TTLL3, ABLIM2, INMT-MINDY4, TAC1, BRINP3, RGS7, EBF3, STYK1, ANGPTL8, ODAM, THSD7B, TULP2, C9orf43, TTLL10, RP11-578F21.6, GLI1, RYR1, VIP, ASB14,
ZKSCAN8P1, RP11-443P15.2, TMEM59, LOC102724594, SLC26A9, IDSP1, HNRNPDL, MTMR14, DNAAF19, SPINK5, AC002985.3, MIOS, KRT4, PPP1R36, APOBEC3H, MYH15, ANKDD1B, GOLGA8K, MAT2B, RAP1A, ANKRD23, RP11-548K23.11, PHOSPHO2, DIRC3, HSPA4,
SLC6A12, CACNG6, MAP7D1, GLRA4, SELENOV, CCDC47, NRG3, RBFOX1, SPEF1, VIPR1, SERPINF2, C10orf90, FHL3, ALG1L1P, RPS16, PPP1R3F, MARK1, SH2D2A, NSMCE4A, KRABD1, PRAP1, GOLGA8VP, IRX6, RP1-130H16.18, IWS1,
RASGEF1C, MYO18B, DCAF6, RP11-434D12.1, NPAS1, CRYZ, ZHX1-C8orf76, CSDE1, AIMP1, KCNH8, IL15RA, ZNF622, EIF1, PHF24, ERC2, CACNA1S, RIBC1, GSTM1, SUGT1P1, JPH1, TAS2R14, CTD-2583A14.10, FUBP3, GAL3ST1, COP1,
BBOX1, RAD21L1, PGAM2, ING4, GDF10, ELAVL4, TBX22, MYPN, ATP6V0C, BFSP1, ZNF30, DNAI1, PARD6A, BMX, MYH1, CNTN3, TMEM87A, ALKBH2, LEP, VTI1BP1, CTNNAL1, TBX15, DTX2P1, MAGOH, SHD,
FIP1L1, SLC26A5, ATP2C2, KRI1, LYPLAL1, STX19, AC008074.1, PCDH19, P2RX5, AMD1P3, DSCAML1, DNAJA2, UPF2, ARHGEF25, PCBP3, ZFP2, PRRG2, HOXD3, SOX5, LGI4, PKIA, KRT13, RBM11, REM1, USH1C,
PRPH, THRAP3, CES1, HNRNPUL2-BSCL2, MUSTN1, MYRIP, PEX14, SECTM1, ART3, GLIS1, MBD2, KRT5, KEAP1, TOR1AIP1, RBM34, MYO7B, RTN2, KIAA1755, FBXL5, C8G, KCNQ4, SEMA6C, CRISPLD1, ILKAP, DES,
RMP64, DYNC1I1, RP11-793H13.10, DUSP13B, TRA2A, NSMCE1, RP11-343C2.11, SLC2A9, LRRFIP2, SLC4A1AP, GLOD5, TMEM176B, PES1, NCAPH2, RP11-195F19.5, WNK2, EGFLAM, DDX23, SNF8, ANG, TREH, CASC3, MBIP, GABRA5, HSD11B1,
CAP2, CLEC5A, SPA17, ACTN3, RAD23A, CIROZ, CAST, LDB3, MAST2, TRPM5, BIVM-ERCC5, ZNF572, HYI, ZMAT2, CAND2, CBLC, RAPSN, LRP2BP, RSPH1, CARMIL3, MYO3A, CACNA2D3, AC096949.1, SYT13, MYOM2

Transcription factor: MYF6 (myogenic factor 6)
